microRNA set: neurofilament bundle assembly (GO:0033693)
Species: Homo sapiens
Database: miEAA, GO Annotations indirect mature

microRNAs (6):
hsa-miR-142-3p, hsa-miR-381-5p, hsa-miR-106b-5p, hsa-let-7a-5p, hsa-miR-335-5p, hsa-miR-32-5p
